Organism: Homo sapiens
Source: Probes & Drugs

Targets (11):
- NPSR1 (neuropeptide S receptor 1): biochemical pActivity 5.1
- MAPT (microtubule associated protein tau): biochemical pActivity 5.45
- RECQL (RecQ like helicase): biochemical pActivity 4.4
- KMT2A (lysine methyltransferase 2A): biochemical pActivity 5.15
- HTT (huntingtin): biochemical pActivity 4.45
- RORC (RAR related orphan receptor C): biochemical pActivity 4.65
- ALDH1A1 (aldehyde dehydrogenase 1 family member A1): biochemical pActivity 4.5
- SKA: biochemical pActivity 5.54
- MEN1 (menin 1): biochemical pActivity 5.15
- LMNA (lamin A/C): biochemical pActivity 4.45
- PTPN11 (protein tyrosine phosphatase non-receptor type 11): biochemical pActivity 4.9

Compound: PD148047
